RPS6KB1 human kinase ARCHS4 coexpression
Homo sapiens, Enrichr library ARCHS4 Kinases Coexp

Set type: genes whose expression correlates most with the named gene across public RNA-seq samples
Resource: http://amp.pharm.mssm.edu/archs4

Genes (299):
BLTP2, HACD2, KREMEN2, MAZ, SLC25A24, MED13, TFF1, BCAS3, NRAS, TSKU, GNA13, SYTL2, BMP7, CALCR, TRIM33, SQLE, TASOR2, KRT18, SACK1B, HEATR6, FKBP4, IL20, TRPM7, TBX2, ZNF664,
GSPT1, ZNF687, SPTSSA, RHBDF1, LXN, PIP5K1A, ATXN7, BAMBI, RP5-1049G16.4, SETD7, ADIPOR2, PRMT6, TATDN2P3, ZDHHC20, RET, AL589743.1, FASN, ATP9A, YME1L1, AP4E1, ERBB3, SEMA3C, THOC7, DOK7, GSE1,
AP1G1, GREB1, IRX5, NHSL3, NPY1R, ATAD2, TMEM64, C6orf141, NOMO3, CERS2, MCCC2, HECTD1, MAL2, FAM120A, SSH3, NUCKS1, HOXC13, ARPP19, GRHL2, MREG, CCDC47, TRRAP, TMEM150C, PAK2, ESRP1,
SIKE1, SMARCD2, NAA50, MYO5C, RMND5B, UBE3C, G6PD, THEM6, DPY19L4, CENPB, TPTE, VMP1, SPTSSB, BRIP1, CAND1, GATA3, IRS1, RFWD3, ESRP2, PSMD6, VAPB, ACKR3, XPOT, RHPN1, ZNF512B,
ATMIN, CACNG4, BRWD1, PIEZO1, PLCG1, STC2, TDRD5, SF3B3, SPOPL, SLC7A2, RNF139, ZMYND8, INHBB, LPCAT1, SLC22A5, N4BP3, MBTPS1, NBN, SLC25A24P1, IPO4, FANCI, EEIG2, AP1S1, LLGL2, ALDH3B2,
NBPF4, CANX, RNF223, ABCA12, WWP1, STARD10, ZNF217, CLDN4, GNPNAT1, SETDB1, OSGIN2, LMX1B, HSPB1, KCTD3, APPBP2, ZBED6, USP32, GALNT6, GPD2, PAWR, NHERF1, EMP2, ABCC5, NUP210L, PLEKHF2,
RTN4RL1, SPR, SYTL5, GPER1, PFDN4, DBNDD1, EPN3, IQANK1, GCN1, INTS2, SREBF1, SLC1A5, SLC38A2, SPPL2A, EEF1A2, GID8, EPPK1, TANC2, DSCAM, USP8, DUXAP9, SAPCD2, VANGL1, EIF3C, ERMP1,
SMG8, XPO1, AP1M2, UBR5, SLC38A1, KRT8, FREM2, JPT2, SLC5A6, PIAS3, RHOD, TEX2, FKBP4P1, ARHGAP8, SLC19A2, SULF2, KAZALD1, SLC39A6, TFAP2C, EPB41L5, PTPRK, SYT12, RAD23B, CACNA1H, EIF4B,
PARD6B, CLDN3, UBE2Z, KRT19P1, KYNU, CPNE3, RP11-651P23.2, LMBR1, NMD3, ADGRG6, PPP1R15B, TMOD3, ESR1, PPM1D, IGSF3, GTF2I, LRATD2, BCL9L, CCDC85C, PRPF3, ELOVL2, HUWE1, FUT8, NSD1, CUX1,
SEC16A, APH1A, NOP9, FZD6, RAD51C, DCPH1, SULT2B1, IGF1R, NCOA3, ANXA9, KRT19, TTC39A, TWF1, CDH1, INPP4B, NOC2LP1, WASHC5, MAPK6, GFRA1, CSDE1, SCUBE2, TUBD1, SACK1H, TPD52L1, CELSR2,
PURB, ANKRD50, SELENOI, HID1, KRT80, CDYL2, GPD1L, PFN1P2, XBP1, CYB561, NELFCD, CPT1A, SLC9A2, DCLRE1B, PREX1, TTF2, ISOC1, SIDT1, ZBTB42, YWHAZ, AKT1, ENSA, CDC50B, EPHB4, MED13L,
ADAMTS19, PRELID3B, MLPH, SPDEF, PDS5A, HIPK1, SLC6A14, DDX42, FOXA1, VIRMA, GJD3, PPP1R3D, EIF3B, NME2, SEMA4C, CLTC, TLK2, FAM91A1, CCND1, FTSJ3, EEIG1, DHX9, BAGE2, TBC1D9
